Organism: Homo sapiens
Source: Harmonizome dataset CCLE Cell Line Proteomics
Set type: cell line
Association: gene-cell line associations by differential expression of genes across cell lines
Measurement: protein expression by mass spectrometry

Genes (326):
DNAAF2, HOMER1, SHPRH, IL27RA, PCYT1B, EPHA4, BAHD1, GRAMD1B, PACS2, HMGB3, DNPH1, MOCOS, DICER1, FHIP1B, SFXN1, TUBGCP6, ICAM2, INPP5B, BUD31, NEBL, RFXAP, ZNF652, TGM5, DNAJC9, ANKRD39,
NFU1, WDR73, SPATS2L, TUBB4A, EIF4EBP2, SACK1G, BRD9, SLC12A5, MAPK7, RNF216, TIMM10B, NBEAL2, TARS3, NDOR1, PDCD5, ZNF414, NDUFAF5, RPA3, UTP14A, SELENBP1, SLTM, RSL1D1, STARD7, MPC1, TRIM38,
PRMT1, TNFAIP8, ANKHD1, CCDC50, POLR2J, PUDP, SCARB1, PFKP, DVL2, CTSB, EPS15, AARS1, MRPL55, LRRC47, TDRKH, SYVN1, SDR16C5, CEACAM1, NOVA1, TTC39B, NXT2, ANKRD13D, PRKAR1A, DNASE2, AIF1L,
NUSAP1, FOXM1, B4GALT4, SIX4, ZNF639, ARHGAP35, SPOUT1, RFLNB, INTS1, AK1, GNG4, SFMBT1, ESPL1, COX20, BRIX1, CYBC1, SP100, PSMD9, POU3F3, COA6, SCO1, ARG2, ATP13A1, EWSR1, NNMT,
MTHFS, CPSF7, MOCS1, MED8, DOT1L, SYNC, COL2A1, TMEM51, UPF1, OGT, PTBP1, DCP2, COX19, DPEP1, NEK7, SH3D19, ELP6, ENO3, PURA, RELA, CTTNBP2NL, RBM34, CPVL, NHLRC2, NTPCR,
TAB3, IWS1, ATP5PO, SLC38A1, CENATAC, NOPCHAP1, KLC1, VAV1, DERL2, NUP43, PTPA, CIAO2A, SLC3A2, GMIP, EP400P1, ADARB1, RPL4, RBM26, PRDX4, HDAC5, GALC, MRM1, YJU2, NDFIP1, MRPS18B,
POR, CAPN5, PUF60, CAT, ACSM3, SAFB2, YIPF5, CHP1, RBP7, AZGP1, ATG101, PPM1B, AZI2, SP2, ERLEC1, CXorf38, THEM4, CYB5R4, FLII, SYT1, MRPL58, COPE, TNKS, SLC12A7, TOR1AIP1,
ILF2, NDUFV3, SLC7A1, HAUS8, RENBP, HYCC2, SIN3A, SMNDC1, LARP6, SDF2L1, GINS3, USP11, RPS6KB2, TGM3, ACYP2, ALDH9A1, VWA1, SMN1, RPS29, CHCHD6, SLC25A40, SPN, RBMXL3, LRTM3, NENF,
ATP1B3, ARMC10, TSLIG1, HIVEP2, EHD4, PFDN5, GPRASP2, ZFR, C2CD2, PCBP4, PIK3R3, RNF20, ALMS1, ARHGEF10L, TRAF3IP2, FEM1B, PRPF31, CWC15, ACTMAP, MRPS28, ARID4A, TMEM62, PANK4, BICC1, SPECC1,
MTHFD1L, KIF2A, NOC2L, PKP4, CRACD, ITPR1, WTAP, ULBP1, ACAT1, MEST, HIVEP1, RBMX, ACAA1, POP1, RPL7, VPS35, PGRMC1, PITHD1, AFG1L, INA, FOXRED2, INPPL1, RXRA, TSN, JPH1,
AMPD2, RILPL1, APOBR, GXYLT1, UPRT, CLASRP, PRSS8, NHS, TPM1, SPATS2, LRP1B, FLAD1, MRPL51, PREP, SPG21, HECTD4, SEPTIN4, CDKN2AIP, SSR3, CASP3, POLR1C, MTIF3, TUBB1, TENT4A, ESPN,
GOLGA4, MYADM, PHF20L1, ZNF503, HAGH, OGFOD1, ERGIC3, RGN, CTSA, PRUNE1, ARHGAP1, ARFGAP3, USP40, CHCHD5, GTF3C3, TJP1, COX16, GLRX, NUBPL, POP7, PIK3CB, LYRM7, FKBP2, CEP78, HOOK3,
JCAD, LSS, DDX23, GSTM1, DYNLRB1, RAPGEF1, TFE3, EMB, SELENOO, GALNT6, SH2B1, MAPRE2, PSTPIP2, CADM1, TM9SF3, CASP2, TCF12, URB1, SMC5, SDHA, TMEM14C, AMH, ITCH, SH3RF1, FGFRL1,
INTS3

Gene set: CAL33_UPPER_AERODIGESTIVE_TRACT
Oral Cavity Squamous Cell Carcinoma cell line (Cancer Cell Line Encyclopedia)
Link: https://depmap.org/portal/cell_line/CAL33_UPPER_AERODIGESTIVE_TRACT
